Organism: Rattus norvegicus
Source: Gene Ontology annotations
Aspect: molecular function
Evidence codes: ISO sequence orthology; ISS sequence or structural similarity

Genes annotated directly (1):
- Unc5c: enables, ISS; ISO

GO term: netrin receptor activity involved in chemorepulsion
Combining with a netrin signal and transmitting the signal from one side of the membrane to the other to contribute to the directed movement of a motile cell away from a higher concentration of netrin.
Identifier: GO:0005043
Synonyms: netrin receptor activity involved in negative chemotaxis; repulsive netrin receptor activity
Parent terms: is a netrin receptor activity
